# HCC15

Organism: Homo sapiens
Source: Enrichr library DepMap WG CRISPR Screens Sanger CellLines 2019
Set type: genes whose CRISPR knockout reduces the fitness of a cancer cell line
Resource: https://depmap.org/

Genes (27):
- BAK1 (BCL2 antagonist/killer 1)
- CFC1 (cryptic, EGF-CFC family member 1)
- CRIPTO (cripto, EGF-CFC family member)
- DSTN (destrin, actin depolymerizing factor)
- ERCC6-PGBD3
- FBLIM1 (filamin binding LIM protein 1)
- H2BC12 (H2B clustered histone 12)
- H2BC21 (H2B clustered histone 21)
- HUWE1 (HECT, UBA and WWE domain containing E3 ubiquitin protein ligase 1)
- KRT86 (keratin 86)
- KRTAP19-3 (keratin associated protein 19-3)
- KRTAP19-7 (keratin associated protein 19-7)
- LGALS9C (galectin 9C)
- LRRC37A3 (leucine rich repeat containing 37 member A3)
- MT1HL1 (metallothionein 1H like 1)
- NRAS (NRAS proto-oncogene, GTPase)
- PLEKHM1 (pleckstrin homology and RUN domain containing M1)
- RAB3C (RAB3C, member RAS oncogene family)
- SCAP (SREBF chaperone)
- SCGB1C1 (secretoglobin family 1C member 1)
- SMS (spermine synthase)
- TLK2 (tousled like kinase 2)
- TUBB8 (tubulin beta 8 class VIII)
- TYRO3 (TYRO3 protein tyrosine kinase)
- UBE2S (ubiquitin conjugating enzyme E2 S)
- WBP1 (WW domain binding protein 1)
- ZNF587 (zinc finger protein 587)
